Organism: Mus musculus
Source: CellMarker 2.0
Tissue: Posterior lobule
Condition: normal

Marker genes (1):
- Eomes (eomesodermin): experiment (PMID 34616064)

Cell type: Unipolar brush cell, Posterior lobule
Papers: A transcriptomic atlas of mouse cerebellar cortex comprehensively defines cell types. Nature 2021 (PMID 34616064)
